# Glc3Man9GlcNAc2 oligosaccharide glucosidase activity

Organism: Aspergillus nidulans FGSC A4
Source: Gene Ontology annotations
Aspect: molecular function
Evidence codes: IBA biological aspect of ancestor; IEA electronic annotation

Catalysis of the exohydrolysis of the non-reducing terminal glucose residue in the mannosyl-oligosaccharide Glc(3)Man(9)GlcNAc(2).

Genes annotated directly (2):
- ANIA_06286 (uncharacterized protein): enables, IEA
- cwh41 (mannosyl-oligosaccharide glucosidase): enables, IBA; IEA

Identifier: GO:0004573
Synonyms: mannosyl-oligosaccharide glucosidase (processing A-glucosidase I) activity; trimming glucosidase I
Parent terms: is a alpha-glucosidase activity
